Term: ICD10:J9
Species: Homo sapiens
Database: DISEASES (Jensen lab), knowledge channel; confidence from 1 to 5

Genes annotated directly: confidence 5, MedlinePlus (58):
MICA, ERBB2, SFTPA2, DDR2, ATP11A, RB1, DSP, PIK3CA, RET, HLA-DPB1, TERC, HLA-DRB1, KRAS, RASSF1, IRF1, ROS1, ABCA3, KEAP1, TINF2, TSC1, TERT, AKAP13, NRG1, PRKN, NF1,
MAPT, MAP3K8, BRAF, IVD, STK11, TOLLIP, ELMOD2, SFTPC, ALK, CDKN2A, MUC5B, MAP2K1, EGFR, DLEC1, SLC34A2, TP53, FLCN, TSC2, TGFB1, DKC1, PTEN, SMARCA4, SFTPA1, NRAS, PARN,
MET, RTEL1, STN1, FAM13A, TLR3, DPP9, RIT1, PPP2R1B
